microRNA: mmu-miR-5623-3p
Species: Mus musculus
Database: DIANA-TarBase v9

Targets supported by HITS-CLIP (13):
- Spen (spen family transcription repressor)
- Itpr1 (inositol 1,4,5-trisphosphate receptor 1)
- Larp1 (La ribonucleoprotein 1, translational regulator)
- Fbxo28 (F-box protein 28)
- Top1 (topoisomerase (DNA) I)
- Chaf1a (chromatin assembly factor 1, subunit A)
- Rock1 (Rho-associated coiled-coil containing protein kinase 1)
- Rnf31 (ring finger protein 31)
- Ap3d1 (adaptor-related protein complex 3, delta 1 subunit)
- Cwf19l2 (CWF19 like cell cycle control factor 2)
- Stk40 (serine/threonine kinase 40)
- Map3k1 (mitogen-activated protein kinase kinase kinase 1)
- Setd2 (SET domain containing 2)
